Relations of Homo sapiens FBLIM1 in curated interaction databases, through Pathway Commons

FBLIM1 interacts with ACTMAP (IntAct/BioGRID) [PMID 32296183]; ADAT3 (IntAct/BioGRID) [PMID 32296183]; ALMS1 (BioGRID) [PMID 33961781]; ANXA5 (BioGRID) [PMID 35831314]; CAMK2D (IntAct) [PMID 29426014]; CBL (BioGRID) [PMID 33961781]; CFTR (IntAct) [PMID 31324722, 36012204]; CUL3 (BioGRID) [PMID 35563538]; CUTA (IntAct/BioGRID) [PMID 25416956, 31515488, 32296183, 33961781]; DCLK1 (BioGRID) [PMID 33961781]; DCLK2 (BioGRID) [PMID 33961781]; DDX39A (BioGRID) [PMID 32393512]; DIXDC1 (BioGRID) [PMID 33961781]; EMSY (BioGRID) [PMID 33961781]; ENAH (BioGRID) [PMID 33961781]; EVL (IntAct/BioGRID) [PMID 28514442, 33961781]; FAN1 (BioGRID) [PMID 27432908]; FERMT2 (BioGRID/HPRD) [PMID 12679033]; FLNA (BioGRID/HPRD) [PMID 12679033, 24165133, 33961781]; FLNB (BioGRID/HPRD) [PMID 12496242, 33961781]; FLNC (BioGRID) [PMID 33961781]; FMR1 (IntAct) [PMID 31413325]; H3-3A (BioGRID) [PMID 33961781]; H3-3B (BioGRID) [PMID 33961781]; H3-5 (IntAct/BioGRID) [PMID 32296183].
FBLIM1 interacts with H3C1 (IntAct/BioGRID) [PMID 25416956, 28514442, 33961781]; H3C10 (IntAct/BioGRID) [PMID 25416956, 28514442, 33961781]; H3C11 (IntAct/BioGRID) [PMID 25416956, 28514442, 33961781]; H3C12 (IntAct/BioGRID) [PMID 25416956, 28514442, 33961781]; H3C2 (IntAct/BioGRID) [PMID 25416956, 28514442, 33961781]; H3C3 (IntAct/BioGRID) [PMID 25416956, 28514442, 33961781]; H3C4 (IntAct/BioGRID) [PMID 25416956, 28514442, 33961781]; H3C6 (IntAct/BioGRID) [PMID 25416956, 28514442, 33961781]; H3C7 (IntAct/BioGRID) [PMID 25416956, 28514442, 33961781]; H3C8 (IntAct/BioGRID) [PMID 25416956, 28514442, 33961781]; ILVBL (BioGRID) [PMID 33961781]; KCTD3 (BioGRID) [PMID 33961781]; KIF18A (BioGRID) [PMID 33961781]; LMO3 (IntAct/BioGRID) [PMID 25416956, 31515488, 32296183]; NADK2 (BioGRID) [PMID 35831314]; NDE1 (BioGRID) [PMID 33961781]; NIF3L1 (BioGRID) [PMID 33961781]; NKX2-5 (IntAct/BioGRID) [PMID 14757752, 33961781]; PAPSS1 (BioGRID) [PMID 33961781]; PKP2 (BioGRID) [PMID 33961781]; PNPO (BioGRID) [PMID 35831314]; PRKN (BioGRID) [PMID 35256949]; RFLNB (BioGRID) [PMID 33961781]; SHB (BioGRID) [PMID 33961781]; SHISA6 (IntAct/BioGRID) [PMID 32296183].
FBLIM1 interacts with SHKBP1 (BioGRID) [PMID 33961781]; TMCC2 (IntAct/BioGRID) [PMID 28514442, 33961781]; TRIM15 (BioGRID) [PMID 25450970]; TRIP6 (BioGRID) [PMID 33961781]; VASP (BioGRID) [PMID 33961781]; XPO1 (BioGRID) [PMID 26673895].